GO term: microtubule cytoskeleton organization involved in establishment of planar polarity
Species: Sus scrofa
Database: Gene Ontology annotations
Description: A process that is carried out at the cellular level which results in the assembly, arrangement of constituent parts, or disassembly of cytoskeletal structures comprising microtubules and their associated proteins and contributes to the establishment of planar polarity.
Identifier: GO:0090176
Synonyms: microtubule cytoskeleton organisation involved in establishment of planar polarity
Parent terms: is a microtubule cytoskeleton organization; part of establishment of planar polarity
Aspect: biological process
Evidence codes: IEA electronic annotation

Genes annotated directly (2):
- BRSK1 (BR serine/threonine kinase 1): involved in, IEA
- PAFAH1B1 (platelet activating factor acetylhydrolase 1b regulatory subunit 1): involved in, IEA
